Organism: Mus musculus
Source: Alliance of Genome Resources disease annotations
Evidence codes: IEA electronic annotation

Associated genes (34):
- Eln (elastin): implicated via orthology, IEA based on ELN (Hsa)
- Gstm3 (glutathione S-transferase, mu 3): implicated via orthology, IEA based on GSTM1 (Hsa)
- C3 (complement component 3): implicated via orthology, IEA based on C3 (Hsa)
- Gstt1 (glutathione S-transferase, theta 1): implicated via orthology, IEA based on GSTT1 (Hsa)
- Il6 (interleukin 6): marker via orthology, IEA based on IL6 (Hsa)
- Pdgfb (platelet derived growth factor subunit B): marker via orthology, IEA based on PDGFB (Hsa)
- Kdr (kinase insert domain protein receptor): implicated via orthology, IEA based on KDR (Hsa)
- Igf1r (insulin-like growth factor I receptor): marker via orthology, IEA based on IGF1R (Hsa)
- Loxl1 (lysyl oxidase-like 1): implicated via orthology, IEA based on LOXL1 (Hsa)
- Gstm6 (glutathione S-transferase, mu 6): implicated via orthology, IEA based on GSTM1 (Hsa)
- Sod2 (superoxide dismutase 2, mitochondrial): implicated via orthology, IEA based on SOD2 (Hsa)
- Flt1 (FMS-like tyrosine kinase 1): implicated via orthology, IEA based on FLT1 (Hsa) | marker via orthology, IEA based on FLT1 (Hsa)
- Gstp2 (glutathione S-transferase, pi 2): implicated via orthology, IEA based on GSTP1 (Hsa)
- Tlr2 (toll-like receptor 2): marker via orthology, IEA based on TLR2 (Hsa)
- Ccl2 (C-C motif chemokine ligand 2): marker via orthology, IEA based on CCL2 (Hsa)
- Anxa5 (annexin A5): marker via orthology, IEA based on ANXA5 (Hsa)
- Crp (C-reactive protein, pentraxin-related): implicated via orthology, IEA based on CRP (Hsa)
- Pdgfrb (platelet derived growth factor receptor, beta polypeptide): marker via orthology, IEA based on PDGFRB (Hsa)
- Cfi (complement component factor i): implicated via orthology, IEA based on CFI (Hsa)
- Mthfr (methylenetetrahydrofolate reductase): implicated via orthology, IEA based on MTHFR (Hsa)
- Tlr3 (toll-like receptor 3): marker via orthology, IEA based on TLR3 (Hsa)
- Nos3 (nitric oxide synthase 3, endothelial cell): implicated via orthology, IEA based on NOS3 (Hsa)
- Ccr2 (C-C motif chemokine receptor 2): marker via orthology, IEA based on CCR2 (Hsa)
- Igfbp2 (insulin-like growth factor binding protein 2): marker via orthology, IEA based on IGFBP2 (Hsa)
- Apoe (apolipoprotein E): implicated via orthology, IEA based on APOE (Hsa)
- Igf1 (insulin-like growth factor 1): marker via orthology, IEA based on IGF1 (Hsa)
- Gstm1 (glutathione S-transferase, mu 1): implicated via orthology, IEA based on GSTM1 (Hsa)
- Htra1 (HtrA serine peptidase 1): implicated via orthology, IEA based on HTRA1 (Hsa)
- Vegfa (vascular endothelial growth factor A): implicated via orthology, IEA based on VEGFA (Hsa)
- Gstp3 (glutathione S-transferase pi 3): implicated via orthology, IEA based on GSTP1 (Hsa)
- Pon1 (paraoxonase 1): marker via orthology, IEA based on PON1 (Hsa) | implicated via orthology, IEA based on PON1 (Hsa)
- Gstp1 (glutathione S-transferase, pi 1): implicated via orthology, IEA based on GSTP1 (Hsa)
- Ccl12 (C-C motif chemokine ligand 12): marker via orthology, IEA based on CCL2 (Hsa)
- Gstm2 (glutathione S-transferase, mu 2): implicated via orthology, IEA based on GSTM1 (Hsa)

Disease: Kuhnt-Junius degeneration
A form of RETINAL DEGENERATION in which abnormal CHOROIDAL NEOVASCULARIZATION occurs under the RETINA and MACULA LUTEA, causing bleeding and leaking of fluid. This leads to bulging and or lifting of the macula and the distortion or destruction of central vision.
Identifier: DOID:10873
Synonyms: exudative age-related macular degeneration; Exudative Macular Degeneration; exudative senile macular degeneration of retina; Neovascular Age-Related Macular Degeneration; Wet Macular Degeneration; Wet Macular Degenerations
Parent terms: is a degeneration of macula and posterior pole; is a macular degeneration
